Organism: Rattus norvegicus
Source: Alliance of Genome Resources disease annotations
Evidence codes: IEA electronic annotation

Associated genes (1):
- Trpm1 (transient receptor potential cation channel, subfamily M, member 1): implicated via orthology, IEA based on TRPM1 (Hsa), Trpm1 (Mmu)

Disease: congenital stationary night blindness 1C
A congenital stationary night blindness characterized by autosomal recessive that has material basis in homozygous or compound heterozygous mutation in the TRPM1 gene on chromosome 15q13-q14.
Identifier: DOID:0110867
Synonyms: congenital stationary night blindness 1C autosomal recessive; congenital stationary night blindness, type 1C; CSNB1C; CSNB, complete, autosomal recessive; TRPM1-related condition; TRPM1-RELATED DISORDERS
Parent terms: is a congenital stationary night blindness; is a autosomal recessive disease
